axonemal microtubule
Macaca mulatta, Gene Ontology annotations

A microtubule in the axoneme of a eukaryotic cilium or flagellum; an axoneme contains nine modified doublet microtubules, which may or may not surround a pair of single microtubules.

Identifier: GO:0005879
Parent terms: is a cytoplasmic microtubule; part of axoneme
Child terms with annotated genes: A axonemal microtubule (34)
Aspect: cellular component
Evidence codes: IBA biological aspect of ancestor; IEA electronic annotation

Genes annotated directly (1):
- LOC718515 (stabilizer of axonemal microtubules 2): is active in, IBA

Genes annotated directly: located in, IEA | is active in, IBA (4):
CFAP107 CFAP45 EFHC2 NME7

Genes annotated directly: located in, IEA (21):
- CEP162 (centrosomal protein 162)
- CFAP126 (cilia and flagella associated protein 126)
- CFAP144 (cilia and flagella associated protein 144)
- CFAP161 (cilia and flagella associated protein 161)
- CFAP276 (cilia and flagella associated protein 276)
- CFAP52 (cilia and flagella associated protein 52)
- CFAP77 (cilia and flagella associated protein 77)
- CFAP95 (cilia and flagella associated protein 95)
- CIMIP2B (ciliary microtubule inner protein 2B)
- CIMIP2C (ciliary microtubule inner protein 2C)
- KIF9 (kinesin family member 9)
- MNS1 (meiosis specific nuclear structural 1)
- PACRG (parkin coregulated)
- PIERCE1 (piercer of microtubule wall 1)
- PIERCE2 (piercer of microtubule wall 2)
- RIBC2 (RIB43A domain with coiled-coils 2)
- SPACA9 (sperm acrosome associated 9)
- TEKT1 (tektin 1)
- TEKT2 (tektin 2)
- TEKT3 (tektin 3)
- TUBA4A (tubulin alpha 4a)

Genes annotated directly: is active in, IBA | located in, IEA (9):
CFAP20, CFAP210, EFHB, EFHC1, ENKUR, F7FQT4, IFT70A, SAXO1, SPAG8

Further genes annotated to more specific terms (13):
EFCAB6, CFAP90, SPMIP9, SPMIP6, SPMIP8, SPMIP11, TEKT5, RIBC1, CFAP68, SPMIP10, CIMIP2A, TEKTIP1, DUSP21
